Lontra felina: curated Gene Ontology annotations
Source: UniProt-GOA
Evidence codes: ISS sequence or structural similarity

mitochondrial inner membrane (cellular component, GO:0005743)
- MT-CYB (Cytochrome b): located in, ISS
